Organism: Mus musculus
Source: miEAA, MirGeneDB node family precursor

microRNAs (12):
mmu-mir-126a, mmu-mir-15a, mmu-mir-15b, mmu-mir-16-1, mmu-mir-16-2, mmu-mir-195a, mmu-mir-196a-1, mmu-mir-196a-2, mmu-mir-196b, mmu-mir-322, mmu-mir-497a, mmu-mir-503

microRNA set: Olfactores
